Lung-mesothelial Cell
Homo sapiens, Enrichr library Tabula Sapiens

Set type: marker genes of a cell type
Resource: https://tabula-sapiens-portal.ds.czbiohub.org/

Genes (100):
- PTMA (prothymosin alpha)
- RPS3 (ribosomal protein S3)
- RPL10A (ribosomal protein L10a)
- MT-ND3 (mitochondrially encoded NADH dehydrogenase 3)
- C3 (complement C3)
- RARRES1 (retinoic acid receptor responder 1)
- RPS23 (ribosomal protein S23)
- RPL8 (ribosomal protein L8)
- RPL5 (ribosomal protein L5)
- SOD2 (superoxide dismutase 2)
- FTL (ferritin light chain)
- MT-ND2 (mitochondrially encoded NADH dehydrogenase 2)
- RPL28 (ribosomal protein L28)
- KRT19 (keratin 19)
- APOE (apolipoprotein E)
- CEBPB (CCAAT enhancer binding protein beta)
- EIF1 (eukaryotic translation initiation factor 1)
- FOS (Fos proto-oncogene, AP-1 transcription factor subunit)
- RPL21 (ribosomal protein L21)
- FTH1 (ferritin heavy chain 1)
- RPL19 (ribosomal protein L19)
- RPS19 (ribosomal protein S19)
- RPL23A (ribosomal protein L23a)
- ITLN1 (intelectin 1)
- RPL35A (ribosomal protein L35a)
- RPL9 (ribosomal protein L9)
- RPS4X (ribosomal protein S4 X-linked)
- RPL7A (ribosomal protein L7a)
- RACK1 (receptor for activated C kinase 1)
- RPL34 (ribosomal protein L34)
- RPS27A (ribosomal protein S27a)
- RPS6 (ribosomal protein S6)
- RPSA (ribosomal protein SA)
- PLA2G2A (phospholipase A2 group IIA)
- CD63 (CD63 molecule)
- TMSB4X (thymosin beta 4 X-linked)
- MT-ATP6 (mitochondrially encoded ATP synthase 6)
- MT-CYB (mitochondrially encoded cytochrome b)
- RPS8 (ribosomal protein S8)
- ACTG1 (actin gamma 1)
- RPS3A (ribosomal protein S3A)
- MT-ND4 (mitochondrially encoded NADH dehydrogenase 4)
- RPL29 (ribosomal protein L29)
- RPL15 (ribosomal protein L15)
- MYL6 (myosin light chain 6)
- KRT18 (keratin 18)
- MT-ND5 (mitochondrially encoded NADH dehydrogenase 5)
- RPS5 (ribosomal protein S5)
- RPL13A (ribosomal protein L13a)
- RPS13 (ribosomal protein S13)
- NACA (nascent polypeptide associated complex subunit alpha)
- FAU (FAU ubiquitin like and ribosomal protein S30 fusion)
- RPL41 (ribosomal protein L41)
- RPL11 (ribosomal protein L11)
- RPS14 (ribosomal protein S14)
- IFITM3 (interferon induced transmembrane protein 3)
- RPS9 (ribosomal protein S9)
- RPL12 (ribosomal protein L12)
- C1QA (complement C1q A chain)
- RPS2 (ribosomal protein S2)
- MT-CO2 (mitochondrially encoded cytochrome c oxidase II)
- RPS16 (ribosomal protein S16)
- TMSB10 (thymosin beta 10)
- RPS20 (ribosomal protein S20)
- RPL14 (ribosomal protein L14)
- VIM (vimentin)
- S100A11 (S100 calcium binding protein A11)
- RPL6 (ribosomal protein L6)
- RPL32 (ribosomal protein L32)
- RPS15 (ribosomal protein S15)
- RPLP0 (ribosomal protein lateral stalk subunit P0)
- RPS11 (ribosomal protein S11)
- MT-CO1 (mitochondrially encoded cytochrome c oxidase I)
- SERPING1 (serpin family G member 1)
- RPLP1 (ribosomal protein lateral stalk subunit P1)
- TIMP1 (TIMP metallopeptidase inhibitor 1)
- RPS15A (ribosomal protein S15a)
- RPL3 (ribosomal protein L3)
- RPL37 (ribosomal protein L37)
- KRT8 (keratin 8)
- MT-ND1 (mitochondrially encoded NADH dehydrogenase 1)
- CST3 (cystatin C)
- SLPI (secretory leukocyte peptidase inhibitor)
- S100A10 (S100 calcium binding protein A10)
- RPL18 (ribosomal protein L18)
- RPS18 (ribosomal protein S18)
- HLA-A (major histocompatibility complex, class I, A)
- TPT1 (tumor protein, translationally-controlled 1)
- RPL18A (ribosomal protein L18a)
- MT2A (metallothionein 2A)
- B2M (beta-2-microglobulin)
- RPS7 (ribosomal protein S7)
- RPS24 (ribosomal protein S24)
- RPL30 (ribosomal protein L30)
- EEF1A1 (eukaryotic translation elongation factor 1 alpha 1)
- S100A6 (S100 calcium binding protein A6)
- HLA-DRA (major histocompatibility complex, class II, DR alpha)
- RPS27 (ribosomal protein S27)
- RPL26 (ribosomal protein L26)
- MT-CO3 (mitochondrially encoded cytochrome c oxidase III)
